# negative regulation of macrophage cytokine production

Organism: Rattus norvegicus
Source: Gene Ontology annotations
Aspect: biological process
Evidence codes: IEA electronic annotation; ISO sequence orthology; ISS sequence or structural similarity

Any process that decreases the rate, frequency or extent of macrophage cytokine production. Macrophage cytokine production is the appearance of a chemokine due to biosynthesis or secretion following a cellular stimulus, resulting in an increase in its intracellular or extracellular levels.

Genes annotated directly (5):
- Cuedc2 (CUE domain containing 2): acts upstream of or within, ISO
- Irak3 (interleukin-1 receptor-associated kinase 3): involved in, IEA; ISO
- Tgfb1 (transforming growth factor, beta 1): involved in, ISS; IEA; ISO
- Tgfb2 (transforming growth factor, beta 2): involved in, ISS; ISO
- Tgfb3 (transforming growth factor, beta 3): involved in, ISS; ISO

Identifier: GO:0010936
Parent terms: is a negative regulation of cytokine production involved in immune response; is a regulation of macrophage cytokine production
Regulates: negatively regulates macrophage cytokine production
